# response to melanocyte-stimulating hormone

Organism: Canis lupus familiaris
Source: Gene Ontology annotations
Aspect: biological process
Evidence codes: IEA electronic annotation

Any process that results in a change in state or activity of a cell or an organism (in terms of movement, secretion, enzyme production, gene expression, etc.) as a result of a melanocyte-stimulating hormone stimulus. The binding of any one of three melanocyte-stimulating hormones causes dispersal of melanosomes in melanophores of poikilothermic vertebrates.

Genes annotated directly (1):
- POMC (proopiomelanocortin): involved in, IEA

Identifier: GO:1990680
Synonyms: response to MSH
Parent terms: is a response to peptide hormone
